appendiceal neoplasm
Homo sapiens, Harmonizome dataset DISEASES Text-mining Gene-Disease Association Evidence Scores

Set type: disease
Association: gene-disease associations from automated text-mining of biomedical literature
Measurement: association by text-mining

Genes (8):
- TIMM13 (translocase of inner mitochondrial membrane 13)
- RHCE (Rh blood group CcEe antigens)
- RHD (Rh blood group D antigen)
- MUC2 (mucin 2, oligomeric mucus/gel-forming)
- KRT20 (keratin 20)
- MUC1 (mucin 1, cell surface associated)
- KRT7 (keratin 7)
- CDH1 (cadherin 1)
